Organism: Homo sapiens
Source: miEAA, GO Annotations mature

microRNAs (1):
hsa-miR-223-3p

microRNA set: negative regulation of neutrophil chemotaxis (GO:0090024)
